Set: rps17
Organism: Homo sapiens
Source: Harmonizome dataset GeneRIF Biological Term Annotations
Set type: biological term
Association: gene-biological term associations from literature-supported statements describing functions of genes
Measurement: association by literature curation
ribosomal protein S17. Ribosomes, the organelles that catalyze protein synthesis, consist of a small 40S subunit and a large 60S subunit. Together these subunits are composed of four RNA species and approximately 80 structurally distinct proteins. This gene encodes a ribosomal protein that is a component of the 40S subunit. The protein belongs to the S17E family of ribosomal proteins and is located in the cytoplasm. Mutations in this gene cause Diamond-Blackfan anemia 4. Alternative splicing of this gene results in multiple transcript variants. As is typical for genes encoding ribosomal proteins, there are multiple processed pseudogenes of this gene dispersed through the genome. [provided by RefSeq, Apr 2014] (NCBI Entrez Gene Database, 6218)

Genes (5):
- RPL35A (ribosomal protein L35a)
- RPS17 (ribosomal protein S17)
- RPS19 (ribosomal protein S19)
- RPL5 (ribosomal protein L5)
- RPS26 (ribosomal protein S26)
